# Chronic Progressive External Ophthalmoplegia

Organism: Homo sapiens
Source: Harmonizome dataset DisGeNET Gene-Disease Associations
Set type: disease
Association: gene-disease associations curated from genetic association studies
Measurement: genetic association by data aggregation from genome-wide association and other genetic association studies

Genes (39):
- IL1B (interleukin 1 beta)
- TK2 (thymidine kinase 2)
- RPTOR (regulatory associated protein of MTOR complex 1)
- FGF21 (fibroblast growth factor 21)
- GJB1 (gap junction protein beta 1)
- SOD1 (superoxide dismutase 1)
- IL1A (interleukin 1 alpha)
- MGME1 (mitochondrial genome maintenance exonuclease 1)
- DGUOK (deoxyguanosine kinase)
- TFAM (transcription factor A, mitochondrial)
- MT-CO2 (mitochondrially encoded cytochrome c oxidase II)
- MT-ATP8 (mitochondrially encoded ATP synthase 8)
- RNASEH1 (ribonuclease H1)
- MT-CYB (mitochondrially encoded cytochrome b)
- DNA2 (DNA replication helicase/nuclease 2)
- SPG7 (SPG7 matrix AAA peptidase subunit, paraplegin)
- TNPO1 (transportin 1)
- POLRMT (RNA polymerase mitochondrial)
- C1QBP (complement C1q binding protein)
- PRPF6 (pre-mRNA processing factor 6)
- AFG3L2 (AFG3 like matrix AAA peptidase subunit 2)
- TYMP (thymidine phosphorylase)
- TWNK (twinkle mtDNA helicase)
- PTGS2 (prostaglandin-endoperoxide synthase 2)
- APTX (aprataxin)
- TOP3A (DNA topoisomerase III alpha)
- PRIMPOL (primase and DNA directed polymerase)
- SLC25A4 (solute carrier family 25 member 4)
- TYR (tyrosinase)
- POLG2 (DNA polymerase gamma 2, accessory subunit)
- NPTX2 (neuronal pentraxin 2)
- RRM2B (ribonucleotide reductase regulatory TP53 inducible subunit M2B)
- SCO2 (synthesis of cytochrome C oxidase 2)
- ATXN3 (ataxin 3)
- POLG (DNA polymerase gamma, catalytic subunit)
- MAPKAP1 (MAPK associated protein 1)
- SOD2 (superoxide dismutase 2)
- CHMP1B (charged multivesicular body protein 1B)
- OPA1 (OPA1 mitochondrial dynamin like GTPase)

Link: https://www.disgenet.org/browser/0/1/0/C0162674
